Organism: Homo sapiens
Source: Alliance of Genome Resources disease annotations
Evidence codes: IAGP association of genotype and phenotype; IEP expression pattern

Associated genes (8):
- ACKR3 (atypical chemokine receptor 3): marker, IEP PMID:16494043
- CTTN (cortactin): marker, IEP PMID:29654156
- CXCR4 (C-X-C motif chemokine receptor 4): marker, IEP PMID:16494043
- KMT2C (lysine methyltransferase 2C): marker, IEP PMID:25633166
- SOCS1 (suppressor of cytokine signaling 1): marker, IEP PMID:20164024
- TRAF6 (TNF receptor associated factor 6): marker, IEP PMID:20164024
- UBR5 (ubiquitin protein ligase E3 component n-recognin 5): marker, IEP PMID:32468011
- XRCC1 (X-ray repair cross complementing 1): implicated, IAGP PMID:24956286; IAGP PMID:27808358

Further genes annotated to more specific terms (21):
ERBB3, RELA, MMP2, ERBB4, MIR31, CDKN1A, PLCG1, ERBB2, MSH2, PTGER2, NAT2, FOXL2, ADA, EGFR, MLH1, GPX1, MIR136, CDC73, XDH, CAT, MAP2K4

Disease: laryngeal carcinoma
A larynx cancer that has material basis in epithelial cells.
Identifier: DOID:2600
Synonyms: carcinoma of larynx
Parent terms: is a larynx cancer; is a carcinoma
Child terms with annotated genes: laryngeal squamous cell carcinoma (22)
